ECRG4 (Homo sapiens): relations recorded in curated interaction databases

ECRG4 interacts with RIGI (BioGRID) [PMID 32513696]; TP53 (IntAct) [PMID 20227041]; UBQLN2 (IntAct/BioGRID) [PMID 32296183]; UBR5 (BioGRID) [PMID 28856538]; WFS1 (IntAct) [PMID 32814053].